# Absent Common Myeloid Progenitor Cells MP:0000239

Organism: Mus musculus
Source: Enrichr library MGI Mammalian Phenotype Level 4 2024
Set type: genes associated with a phenotype
Resource: http://www.informatics.jax.org/

Genes (14):
Adar, Atf4, Bub1b, Cebpa, Fancc, Hip1, Jak2, Kat6a, Meis1, Myb, Myc, Pbx1, Spi1, Tal1
